# Submucosal Gland Ciliated Duct Cells (id:566)

Organism: Homo sapiens
Source: Enrichr library HuBMAP ASCT plus B augmented w RNAseq Coexpression
Set type: marker genes of a cell type
Resource: https://hubmapconsortium.github.io/ccf-asct-reporter/

Genes (95):
CFAP276, CIMAP3, C1orf87, WFDC2, BSCL2, RSPH4A, ENO4, WFDC6, EFNB3, DNAAF19, DNALI1, RIIAD1, TSNAXIP1, TUBA1A, CAPN9, LRRC23, CFAP43, CFAP144, CFAP73, KLHDC9, RSPH1, CFAP65, FOXJ1, DRC1, DRC10,
TMEM190, CFAP52, LY6H, CD164L2, LRRC10B, FAM187A, MORN5, WDR38, PRPH, C11orf97, CCDC33, ZBBX, LRRC73, MS4A8, CFAP95, CIMIP6, BPIFA1, CFAP46, SCGB1A1, LRRIQ1, MAP6, CFAP90, RHBDD2, C6orf118, ZNF474,
AQP5, MSMB, MAP3K19, TTC29, CFAP47, NME5, PRDX5, TMEM231, ANKRD66, CCDC74B, AK8, MAPK8IP1, ARL3, STOML3, GAS2L2, CFAP126, CETN2, VSTM2L, DNAI1, RIBC1, MORN2, DYNLRB2, TEKT2, CTXN1, RSPH14,
CFAP99, CAPSL, AKAP14, CCDC74A, SPEF1, SPAG6, SCGB2A1, CFAP77, TUBB4B, TEX26, OSCP1, VWA3A, CIMIP1, CFAP96, TEKT1, SPMIP6, AGR3, PIERCE1, MAPK15, CFAP57
